Organism: Homo sapiens
Source: MSigDB 2026.2.Hs, GO biological process

Members (478):
ABAT ABCC8 ACACB ACE2 ACTA1 ACTA2 ACTN3 ADCY10 ADGRD1 ADORA1 ADRA1A ADRA1B ADRA2A ADRA2B ADRA2C ADRB2 ADRB3 AGT AKAP6 AKAP9 ALDOA ANK2 ANKRD2 APBB1 APBB2
APLNR ARHGEF11 ARRB2 ASB2 ASPH ATP1A1 ATP1A2 ATP1B1 ATP2A1 ATP2A2 ATP2B1 ATP2B4 BDKRB2 BIN1 BMP10 C12orf57 CA3 CACNA1C CACNA1D CACNA1G CACNA1H CACNA1S CACNA2D1 CACNA2D2 CACNA2D3
CACNA2D4 CACNB1 CACNB2 CACNB3 CACNB4 CACNG1 CALCA CALD1 CALHM5 CALM1 CALM2 CALM3 CAMK2B CAMK2D CAMK2G CAMTA2 CARTPT CASQ1 CASQ2 CAV1 CAV3 CCDC78 CD38 CERS1 CFLAR
CHGA CHRM2 CHRM3 CHRNA1 CHRNA3 CHRNB1 CHRNB2 CHRND CHRNE CHRNG CHUK CKMT2 CLCN1 CLIC2 CNN1 CRYAB CSRP3 CTDP1 CTF1 CTNNA3 CTTN CYBA DAG1 DAPK3 DCANP1
DES DLG1 DMD DMPK DOCK4 DOCK5 DRD2 DSC2 DSG2 DSP DTNA EDN1 EDN2 EDN3 EDNRA EDNRB EEF2 EHD3 EMD ENO1 ERRFI1 F2R FBXO32 FGF12 FGF13
FKBP1A FKBP1B FKBP1C FLNA FOXO1 FOXO3 FOXP1 G6PD GAA GALR2 GAMT GATA4 GATA5 GATM GDNF GHRL GHSR GJA1 GJA5 GJC1 GLRA1 GLRX3 GNAI1 GNAO1 GNAS
GPD1L GPER1 GRK2 GSK3A GSN GSTM2 GSTO1 HAND2 HCN4 HDAC4 HMOX1 HRC HSBP1 HSP90AA1 HTR1D HTR2A HTR2B HTR7 IGF1 IGFBP5 IL10 IL10RA IL1B IL1R1 IL6ST
INPP5F INS ITGA2 JPH1 JPH2 JPH3 JPH4 JSRP1 JUND JUP KBTBD13 KCNA1 KCNA5 KCNB2 KCND2 KCND3 KCNE1 KCNE2 KCNE3 KCNE4 KCNE5 KCNH2 KCNIP1 KCNIP2 KCNJ12
KCNJ2 KCNJ3 KCNJ5 KCNJ8 KCNMA1 KCNN2 KCNQ1 KIT KLF15 KLF4 KLHL41 LEP LMCD1 LMNA LMOD1 LMOD2 LMOD3 LTB4R MAP2K1 MB MEF2A MEIS1 MIR1-1 MIR133A1 MIR143
MIR145 MIR153-1 MIR15B MIR17 MIR195 MIR199A1 MIR199B MIR19A MIR19B1 MIR200C MIR208A MIR208B MIR20A MIR21 MIR214 MIR23A MIR24-1 MIR25 MIR30E MIR328 MIR34B MIR34C MIR448 MIR499A MLIP
MRGPRD MSTN MTPN MYBPC3 MYBPH MYH1 MYH11 MYH13 MYH14 MYH2 MYH3 MYH4 MYH6 MYH7 MYH7B MYH8 MYL1 MYL11 MYL2 MYL3 MYL4 MYL5 MYL6 MYL6B MYL9
MYLK MYLK2 MYMK MYOC MYOCD MYOF MYOG MYOM2 MYOT MYOZ1 MYOZ2 MYOZ3 NEDD4L NEUROG1 NKX2-5 NMU NMUR2 NOL3 NOS1 NOS1AP NOS3 NOTCH1 NPPA NPR3 NR4A3
OXGR1 OXT OXTR P2RX4 P2RX6 P2RY1 PABPN1 PAK1 PAK2 PARP1 PDE4B PDE4D PDE9A PDGFB PDGFRB PDLIM5 PGAM2 PIK3C2A PIK3CA PIK3CG PKP2 PLN PPARA PPARG PPP1R12B
PRKACA PRKCA PRKD1 PRKG1 PROK2 PTGER3 PVALB PVALEF RANGRF RAP1GDS1 RCSD1 RGS2 RGS4 RNF207 ROCK1 ROCK2 RPL10 RPL10A RPL11 RPL12 RPL13 RPL13A RPL14 RPL15 RPL17
RPL18 RPL18A RPL19 RPL21 RPL23 RPL23A RPL24 RPL27 RPL27A RPL28 RPL29 RPL30 RPL31 RPL32 RPL34 RPL35 RPL35A RPL36 RPL36A RPL37 RPL37A RPL38 RPL39 RPL3L RPL4
RPL41 RPL5 RPL6 RPL7 RPL7A RPL8 RPL9 RPLP0 RPLP1 RPLP2 RYR1 RYR2 RYR3 SCN10A SCN11A SCN1A SCN1B SCN2A SCN2B SCN3A SCN3B SCN4A SCN4B SCN5A SCN7A
SCN8A SCN9A SETD3 SGCA SLC6A8 SLC8A1 SLC8A3 SLC9A1 SLMAP SLN SMAD3 SMAD4 SMAD7 SMPX SMTN SNTA1 SNTB1 SOD1 SORBS2 SPHK1 SPX SRF SRI SSPN STAC
STAC2 STAC3 STC1 STRIT1 STUB1 SULF1 SULF2 SUMO1 SYNM TACR1 TACR2 TACR3 TCAP TIFAB TMOD1 TMOD2 TMOD3 TMOD4 TNF TNFRSF1A TNFRSF1B TNNC1 TNNC2 TNNI1 TNNI2
TNNI3 TNNI3K TNNT1 TNNT2 TNNT3 TOMM70 TPCN2 TPM1 TPM2 TPM3 TPM4 TRDN TRIM63 TRIM72 TRPA1 TRPC3 TRPM4 TRPV4 TTN TWF1 UBA52 UCN UTRN UTS2 VPS54
YY1 ZC3H12A ZDHHC21

Set: GOBP_MUSCLE_SYSTEM_PROCESS
muscle system process
Exact source: GO:0003012
